macrophage activation
Xenopus tropicalis, Gene Ontology annotations

A change in morphology and behavior of a macrophage resulting from exposure to a cytokine, chemokine, cellular ligand, or soluble factor.

Identifier: GO:0042116
Synonyms: macrophage polarization
Parent terms: is a myeloid leukocyte activation
Child terms with annotated genes: macrophage activation involved in immune response (3)
Aspect: biological process
Evidence codes: IEA electronic annotation

Genes annotated directly (1):
- ifng (interferon gamma): acts upstream of or within, IEA

Further genes annotated to more specific terms (3):
- syk (spleen tyrosine kinase)
- dysf (dysferlin)
- sbno2 (strawberry notch homolog 2)
